Organism: Homo sapiens
Source: ChEA3 tissue library, osteoblast
Content: genes co-expressed with the factor in samples of this tissue

Co-expressed genes (1):
XK

Transcription factor: TGIF2LY (TGFB induced factor homeobox 2 like Y-linked)
